Organism: Homo sapiens
Source: Harmonizome dataset ENCODE Transcription Factor Binding Site Profiles (part 1 of 2)
Set type: transcription factor binding site profile
Association: gene-transcription factor binding site profile associations by binding of transcription factor near transcription start site of gene in cell line
Measurement: transcription factor DNA-binding by ChIP-seq

Genes (5294):
MISO1 RRS1 PDZK1 APOL1 SPPL2A GLCE SSBP3 FOXJ3 KAT7 AP1AR MYH10 RHOD TRMT44 PRIMPOL MBLAC2 STAMBP TSEN54 PCSK6 XXYLT1 ACAP2 UNC93B1 TAOK3 ANLN UTP11 ELL
TMEM191C PIK3R2 ZNG1C LOC150776 USP9X ING2 BAAT WDCP LOC100288846 CENPF GPX4 SLC17A1 GNS TMEM41A NAT8B ZNF813 FLYWCH1 ATG4A PSMA3 TRAF3IP2-AS1 GOLGA6B ZNF321P TPCN1 AMBP ANXA9
BCLAF1 UHRF1 VAMP1 ARID5A GGPS1 MTFP1 ARHGAP19-SLIT1 NDUFS1 MATCAP2 WFS1 PRR11 MRPL18 PHLDA1 EIF2B4 RALGAPA1 FAM3C H4C3 PROC EGLN2 INHA DONSON SCMH1 IARS1 HDGF CHTF18
FAHD1 GLI1 GLDC ESYT1 PMS2P5 TAB3 SLX1B-SULT1A4 PGP ZFP14 ZNF219 H2AZ2 PAQR7 LRCH4 CACNA1G LINC00222 MARCHF2 EPB41L2 ADGRL1 BUD31 ZFAND6 PHKG2 ZNF773 GRB2 C5orf22 METTL8
FDXACB1 SNRPC H3C14 WASHC2C SELENOK MIR658 RECQL F5 ADISSP KIF15 CYP51A1 UROC1 ZNF559 LRP10 MIS18BP1 TMEM86B AVPI1 NHERF1 BLOC1S5 RPS26 CASTOR1 MYLIP DIAPH1 MMS19 SLC29A4
RRN3P1 PTGDR2 MYCBP2 POLG KLF6 ISOC1 ZNF799 CDCA8 IQCB1 WDPCP SLC7A2 ATG2A SH2B1 TTTY20 C4orf46 PDXDC1 ZNF717 BMAL1 F7 CA14 PRPF38A SAMTOR MYL12A FASTKD5 PDIA4
OLA1 MIR1915 FUT2BP RAP1GAP MOGAT2 LOC93622 HNRNPC RSPH4A PRDM7 TCP11L2 CDC6 SMARCD2 CD44 POMZP3 EIF4EBP2 JPT2 GPX2 PPIA SEPTIN10 FARP2 LOC100133920 PRR13 CWC15 EDF1 RHPN1-AS1
EML4 MFSD12 NSL1 FHOD1 DNAJC9-AS1 CYP46A1 PER1 ZNF556 VCL MADD CYB5R3 CFAP184 ASH2L SERPIND1 ZNF114 PRDX1 AHI1 TCIRG1 THPO APOC2 NRBP1 TGIF2-RAB5IF KIF2C NUDT6 SIRT2
TPP2 RNF114 PPP6R3 H2BC4 AVPR1B PDZD11 UBC HADH HMG20B LRP8 MTIF3 RNF123 TMEM41B RBBP4 SELENOP RHEB RNF126 RPS9 MRPS11 SLC45A4 DORIP1 SNHG6 TYMS MRPL2 UBE4B
COMTD1 TDP1 RNASEK-C17orf49 ZNF8 PRICKLE3 SNAR-A5 PGC POLR2H MATR3 CFAP418 NFE2L2 SORT1 FAU HMGN1 GLUL CASP9 RANBP1 TMEM141 PHF13 RFXANK OAT GAS2L3 PDCD6 LRIF1 CCDC146
PLIN3 MYO9A SEL1L ARAF MARF1 H2AX ADAT2 SPSB2 RASA4 ELMOD2 TBCCD1 UBE2W VMO1 ARID4B GOLGA8IP RFWD3 ITGA1 VRK1 AQP7P1 ANKRD1 SAP30L DDIT4 RMND1 SLC8B1 BIVM
GTF2IRD1 COX16 PCNA RNF38 TGFB1 RPUSD3 FASTKD3 DHX35 UGT2B7 TNS3 PHF1 FNBP4 ITFG2 RHEX FAAH ZFYVE26 RALB ARHGEF18 MSH2 TMBIM6 ACP6 CES1P1 TMEM192 PTOV1 ORC4
MIR1281 PRM1 HARBI1 NACC2 SNX25 ZNF319 UBB RNF187 LDHD MIR4516 DOLPP1 KLF16 CAPS2 ADAM10 LOC391322 SPATS2L PLGLB2 KBTBD8 MIS12 HSD17B12 PPP1R12C PNPLA6 SLA2 TMEM167A HMGB2
BNIP3 IZUMO4 USP37 WDR45 LPXN DMXL1 LOC283922 INPP5D AP3B1 MAPK6 CATSPERG NFATC3 GALT NACC1 NIPAL3 DCLRE1B GDF15 AKT1S1 MIR3193 FGFR1 WASHC1 ZNF555 NDUFAF6 EMX1 DHRS4L1
SLC39A1 CENPU SHFL ABCA1 CALM3 KRT8 OIP5-AS1 ZNF217 HNRNPD PLA2G10 MARCHF9 CTDSP1 GLG1 CSAD KRT18 ZCCHC17 AHSG FBLN1 RNF103-CHMP3 ARHGAP33 FTL TFCP2 PNPLA7 PARD6B BRWD1
SLC25A36 SLC5A6 CCDC107 LOC388242 ZNG1B ZNF335 PEX3 FMNL3 NCOA6 PRODH2 ATP1B1 FAM234A MROH8 NIPSNAP1 HSPB6 MIR210HG CEP192 LOC100506746 ATXN2 SNAR-G2 FGF22 NDUFC2-KCTD14 ZNF417 CMPK1 RPS5
PDIA6 RBX1 LOC220729 ALDH4A1 SNRNP25 USP3 TSNAXIP1 PRKCSH LOC646626 ANGPTL8 RGPD6 GPCPD1 RFX2 C16orf46 ZNF280A ZNF708 SLC6A14 CHRNA4 ODR4 ZMAT2 KMT2C SSBP4 PDSS2 PAH SNAR-A6
TPD52L2 TMEM129 H2BC5 KCNQ1OT1 CD74 TUBGCP2 IRF5 ATP5IF1 USP18 PPP1R3C UBL5 SPTLC2 UACA MIR4470 PEX1 NOTCH2 TMEM202 PRICKLE4 GRSF1 GAMT CAB39L CNPY4 CEP89 RDH11 MIR4784
HNMT CTCF ANKS4B ZNF416 COX7C TACO1 DSP STAG3L3 DPF1 SEC14L5 SLC25A25 PTPN23 PCSK1N AP5S1 IFITM1 PABPC4 HABP4 ATAD5 RAB40B TRAPPC14 UGT2A3 TYK2 CBY3 VASP KCTD7
CTPS1 SNAR-C5 CBX8 GNAI2 ZNF587 FUT5 MTRNR2L2 ARL5B ZBTB5 AKAP8 ZNF689 TVP23C-CDRT4 CALU LMAN1 RELB NUP93 HAUS8 TFRC ELOC ZNF771 TPRKB RNF186 PSKH1 URB1-DT ZMIZ1
SAPCD2 MRPS15 C1GALT1 LGALS1 ZNF48 MAGI3 PAFAH2 YIPF1 ISG20L2 MIR1908 TMEM14C FBXO22 SNORA55 ATP5PD H3-3B PRADC1 CEP41 MAP3K11 MTMR12 DUSP14 MLLT1 MIEF1 ING5 C2orf69 SNX29P2
DCAF1 KIF20B POC5 OARD1 ENC1 RPS28 ZNF468 TSPAN8 EXD3 AMD1 SPAG7 CRELD1 KIF1B DNM2 FAM120AOS RPL23AP7 IPO11 HSD17B11 ALKBH7 MIR4257 MIR4258 NPM2 SIX5 ELOA3P OR1D4
SUFU OXNAD1 CAND1 OTUD6B PYCR2 ZDHHC16 ZCCHC3 GDF9 TATDN2 GMPS SNX8 FHIT HNRNPR GPR137C KLHDC10 DNAJC3 FAM216A RUVBL1 NGDN RGS9BP HTR3B UBE2F ADGRA1 ADAM9 SYPL1
H2AJ ELAC2 GATAD2B CLCN3 ASGR1 ZNF687 SAXO2 BZW1 PDE6A CENPC UGT2B4 CYP17A1 MIR4734 FAM138C DAZAP2 CBFA2T2 SMARCA2 SGK2 CNNM2 SNUPN MIR4708 SIRT4 KHSRP SLC5A2 ZNF761
BMS1P1 CCDC85B PPP1R3F CREB3L4 SNRPA ANKRD65 SF1 SAA4 POLR2I MTM1 GOLM2 PTPRG SMC3 CHD6 FAAP20 LINC00261 SLC38A3 TADA2B PYCR3 SP3 SPHK2 C19orf53 HMGB1 TBC1D3B GSTO1
VPS8 PNPLA8 SECISBP2 MIR330 NUMA1 MIR4729 WHAMMP3 KYAT3 PHF14 SARDH EEF2 UFD1 MTF1 FAM204A TMEM216 FBXL8 ADGRL2 PMS2P2 FBXO5 LOC100288748 PI4KAP1 MBD5 FUS AMZ2P1 SPDYE2
PASK MRPL15 NBPF11 NANOG SP4 RIPPLY1 BORA RPL26 KGD4 RPS29 LOC730101 PTRHD1 MEMO1 C5orf15 ZBTB4 RBM39 SLC7A5 NUFIP2 CD164 ZNF511 MIR3142 IFT25 ZDHHC12 TRAF7 ARMC10
ZNF253 S100A16 NAPA CADM2 LOC100129046 PCF11 CYP20A1 CDKN2D DBI ARVCF UQCRQ GOLGA6L5P DYNLRB1 PDCD11 SNAR-B1 SART3 GSTZ1 FAM186A HTT-AS ATP8A1 IGFLR1 CCM2 EHD4 SPATA24 SCAI
CCNB1IP1 IQCN ARSD UBE2I BABAM1 ITIH1 RUVBL2 TIGAR NRSN2 NFYB PPP2R1A PRR14L IL17RE PAQR4 SNORD43 ATAD3B GLS LOC100507373 FBXL18 POM121 SNORD25 APOO ATPAF2 NDUFAF2 SNORA50C
SNHG29 HDLBP TARBP2 NPHP3-AS1 STAG3 CELF3 CARD19 FGL1 PRPF31 SETBP1 SLC25A1 EPS8L2 HLF CA5A TACR2 GORASP2 GADD45A RELCH FAM120A FCGRT MIR4792 SIVA1 CYP7A1 IDH3G PHAF1
CALM2 RPL41 H2BC11 USF3 EEF1B2 AKAP17A POLR3D FGF21 ACTMAP SNORA64 XRRA1 NUCB1 LINC00239 TM4SF5 SLCO1B3 SLC39A14 RBM27 STK11IP CPS1 CHCHD7 ZNF28 HMGN3 ANP32E TFDP1 H3C10
LOC100506990 TICRR SESN2 BCAP31 POLR2J4 MED30 ETV5 TUT1 SNORA31 NPIPB3 CCDC137 SH3TC1 HCG25 SERP1 IDI1 DDA1 ZNF449 NASP LMBRD1 RPL9 CHAMP1 ARL3 BLCAP CCT6A2P STN1
PIF1 CLDN7 MYBL1 GTF2IRD2B MPV17L2 PWP1 NEURL4 AZGP1P1 MYC VEZT NDUFV3 IER5L ERBB3 GOLIM4 ZFX TTC9C DDX50 ATP6V1E1 ENSA MXD4 ZSCAN20 BRD10 PPP2R5D ENY2 ASL
VAPA NT5C3A DTYMK HTRA2 CFAP68 SNHG1 PGM1 KAT6B RNF181 PRMT5 GATAD2A TRIM9 MRPL55 SERPINA12 PSPH AKIRIN2 CSK RTN4IP1 GTF2H2 TRAPPC9 TTC23L ZNF680 EEF1E1-BLOC1S5 AP3M2 WARS1
MAGI1 LOC644936 RIPK4 PSMF1 LCK MTHFD2 HYAL2 SYMPK REEP4 TXNL1 SIDT2 SPC25 ZNF133 SPRY2 SLC2A8 CLPB PER2 CRCP ENO1 TDP2 RADIL TBCB AQP7P3 RAD23B ZNF100
HYOU1 H6PD EVI5L HSP90B1 OR7E5P DUSP8 NABP2 NODAL NANOS1 RBM14-RBM4 MINDY2 CREB3L2 MRPL41 MLEC CEP57 HS2ST1 KLHDC7A EIF2S2 SAT1 PHTF2 NT5DC3 IGSF23 EI24 GTPBP2 IQGAP2
ALKBH5 GAN LRIG1 SUZ12P1 INPPL1 ZNG1E TENT5C SF3B5 PBXIP1 GPR137 H2BC21 TRA2B ZSWIM1 RNF151 FDPS MMP11 NAA38 TMEM183A CHRAC1 EHD1 IMPA2 MED29 FOSB TFPT LOC286059
ZNF738 QPRT GTF2H1 TSPYL2 TTC4 PPP4R3B PIGM TBC1D31 BLM GCLC MIR4461 ZNF714 ZNF559-ZNF177 CCDC183 CPSF4L CENPM CDC34 TAF15 MATN3 RBM8A INTS4P1 PSMA5 SPIRE2 NAALADL1 PIN4
PDZK1IP1 TMEM205 PSAT1 GPT2 CCDC144CP RPL35 RIN2 DENND5B SLC27A1 SLC22A3 ZNRF2 MAP3K6 PDP2 RAB5B TIMM50 CTSO VPS9D1 AMMECR1L FASN FILIP1L MEF2D SFXN3 SLC25A42 RAD54L AP2M1
DNAL4 CDC25A SELENOS VPS53 PJA2 ANO8 HEXIM1 LRRC75B UBE2Q2P1 ZNF503-AS2 FBXW10 VTN SUGCT HINFP DCDC1 ILF3 RBPJ PDCL PPP1R15B WBP1 JAG1 CD82 ZNF584 FAM86HP LGI4
CDC25B DGCR2 CLUHP3 PLIN2 NEK10 TMED7-TICAM2 AP4B1 RC3H2 ORMDL1 LRRC28 VAMP4 LCAT ACTB SLC22A7 UVSSA WBP2 KIF14 OXSR1 FIZ1 GTF2H2C YY1 H4C15 AASS ZFTA RBFOX2
KLHL26 PNPT1 NR6A1 NOL6 MIR3651 SERPINA1 PDHA1 SLC17A2 ZBTB3 LRRC23 H2AC6 CRYZL1 FGGY TAF1 FAM182B C21orf58 CEP131 TAF6 PCNT FKBP3 BRCA1 ZMYM2 EIF5A2 GOLGA2 H2AC8
RNF135 RGS5 MED31 RNF34 ZFPL1 GTPBP3 ERVK13-1 SNORD26 BORCS8 F10 NADK CCDC148 EPN2 OSBPL2 TIGD2 SLX1A-SULT1A3 LYRM4 HLTF OS9 CDK11B MRPS12 DCPH1 TMEM150A PEX5 GSPT1
MYORG ATRN TLCD4-RWDD3 UBTD1 CCDC9 TMED1 GREB1 MYD88 HSD17B7 DUX4L4 RFX1 HSPA8 PPFIA3 U2AF1 SMAD2 FAM227B PSD LOC100507194 PCCB FCHO1 SLX4IP NFKB2 SLC68A1 XRCC4 RBCK1
PIP5K1C PCDH9 PPAT ASPM CERS4 TRIM5 LINC01148 PDXP RAB43 CLYBL NOAZFP CXCL17 ZBTB49 TMEM120A VCF1 RNF11 FBXO24 A1BG MRPS28 ZNF107 GIPC1 SKP2 POLR2A PIAS4 PSMD3
RBIS WDR74 TATDN3 SMOC1 FZD7 CARS2 RHPN1 TM6SF2 PPIH FLVCR1-DT WDR70 H2BC20P RXFP4 HES4 EP300 PBX3 C22orf39 DDC CASKIN2 MAPKBP1 YWHAQ POLM NECTIN2 PDLIM7 ETHE1
PACSIN2 GCDH MIR3615 TRAIP XRCC6 BORCS8-MEF2B PCSK9 KRTAP3-1 SLC66A2 LINC03040 SLC22A25 LRRC8A AASDHPPT LMO4 EMG1 SCD MGST3 LINC00339 ZAN FN3KRP UPRT HIBADH H2AZ1 MIR210 RNASEK
AKAP19 ZNF837 EEF1D LOC100286922 MAP1LC3B FBLN7 ALG10 SNX15 SKIDA1 BAIAP2 MTMR14 WDR62 CST5 EMD MALAT1 OIP5 PROZ BET1L BRPF1 ATXN1L TUBA4B RFFL SNORA52 GMDS ZNF17
NBPF7P KCTD2 TROAP ANKRD18B FH SERGEF LOC100134868 TMEM184A KIF4A EXOSC1 TCTN3 ZHX1 ATF6 PHETA1 SLC71A3P KCNC3 MROH1 GTF2IRD2 ZNF526 LARP7 P4HB SYCE3 ACAT2 HROB MEX3C
PLA2G6 MIIP SPRYD4 PRDM4 NFIA MISP PRR35 ZSWIM3 KANSL1L SUB1 RNF213 SPTLC1 NCAPD3 PWWP2B FAM138E UBOX5 NDUFS8 C2orf42 SLC11A2 SAP30BP FAM197Y2 KYAT1 FAM174C ANKZF1 VPS45
CLUH NBR1 GON7 MIB1 SYAP1 NBEAL1 NKTR HNRNPH2 RETREG3 KRTAP5-7 YPEL5 COQ7 JUND UAP1 ACADSB ARID1A PEF1 RPAIN GOLGA6A ACTR2 MIR484 COLGALT1 TTR ZNF700 STPG1
CFAP97 HSPA1L DCP2 DCLRE1C STX10 CD99P1 CHLSN TPX2 PHLDB2 FOXA3 MFAP3L SPATC1L AMN1 FTCD MIR3180-5 TNP2 DKC1 HJURP PIKFYVE SNHG9 SRRM1 RNU4ATAC LYNX1 NLK FLJ36777
RPS6 TMED7 ATL2 RPL13A HERC2P2 ALKBH6 H2AC14 PI4K2A AIRIM MAPKAPK3 LOC100272217 PPP1R7 NKD1 INAVA SLC41A1 MIR632 NXF1 CEP164 TM4SF1 CCDC66 TSC1 DNAAF10 PDK1 SHLD2P1 EMBP1
BSG TCTA CDK2AP1 REV3L RECQL4 FABP5 NTAN1 UBFD1 MIA2 SIL1 PYCR1 RAB11FIP1 GOLPH3L COX6B1 LOC440434 C1RL SNAR-C3 DCTPP1 AJUBA TFDP2 IP6K1 INCA1 TMEM51 PPP3CA-DT MIR549A
ETF1 MDM2 ANKRD36B IGF2BP2-AS1 PATZ1 RBM22 TCEA3 DDX10 ENKUR ABCD1 MAD2L1BP WDR25 NUP188 RBM6 RMI1 ATP6V0A2 DSCC1 SLX1A BAIAP2L1 L3MBTL2 NFKBIA TMEM161A NUP43 OCEL1 DIXDC1
MIR3153 MRPL28 DDX59 KLHL17 SNORD12C MKRN1 AGBL5 SEC14L4 SUCO ZNF839 NID1 KDM6A OR4F21 ZNF286B KCNJ4 ELF3 LOC283683 BLOC1S3 AIFM1 DCP1A MECR ZNF675 FADS2 GUSBP2 ZNF7
CEP55 SLC25A45 PKDCC LRRC14 SNAR-A13 PGLS TMEM69 ANKRD27 GPBP1L1 PTP4A1 PCSK4 LOC645752 BUD23 SLC75A1 ANO10 SIRT5 MYRF-AS1 NPHP3 PNKP THAP8 CNOT1 CCNI OSBPL11 ZNRF1 GM2A
ITGB3 CDCA2 RCAN1 TOMM40 MECP2 RABL3 APOBEC3C HP1BP3 PGAP2 MCM10 NBPF15 ZNF552 UPF3A GID8 STOML1 IL11RA IQCH XRCC3 MAP4 SELENOH ZNF724 TIMM44 FGF7P3 POLR3G CRK
FLJ21408 EARS2 CEP152 STK11 CEP68 HERC3 CDKN3 FAM156A CDON EIF3F EPM2AIP1 TYMSOS NOP14-AS1 C11orf24 TSTD1 GOLT1B EIF3C SLF2 MYH7 IFT27 EXT1 EXOC6B PMF1-BGLAP RIPK1 RAD18
MIMS2 KLF11 CSNK2A3 ANKRD16 CLEC18C RAB8B DEXI SF3B6 KLHL5 CORO7-PAM16 CORO1C NEK6 CHRNA2 GRHL1 CYRIB PLEKHM1P1 SMDT1 LGR5 TF HDAC11 MIR3180-3 MIR933 PPP4R3A TYW1 PITRM1
HIGD1A ZNF431 MAB21L4 CFAP36 SERTAD3 AKTIP PRR20D UPP1 KIF20A CDC40 IP6K2 RHOA POFUT1 ABCC6 SLC25A4 SGO2 CFI NUCB2 QRICH1 TGFBR2 ABTB2 RPS24 PRDM10 VEGFA UBXN8
CHMP6 TM2D2 FOXA2 ZNF44 ATP6V1A SNAR-C2 ORMDL2 ALDH3A2 C1QTNF6 SLC27A5 PACS2 CKS1B PLGLB1 SARNP ESRP2 ESYT2 CACUL1 SELENOF IL40 ERI3 PNO1 SCARA3 CAMK1 MANF DOCK4
PGAM1 S100A2 ZNF213 CHCHD3 HSPA13 LOC100132352 GLRX PMF1 NUDT2 CCNL1 EDEM3 OGFR KRABD5 SEC22C CARHSP1 NDE1 ZNF691 LSG1 E2F3 NFATC4 ANKRD20A3P BCKDHA MST1P2 IL32 PSMD4
YIPF4 GPI TXNDC16 CNOT8 PDGFB CALR3 GBA1LP TEN1 MBD6 NOTCH2NLA ZGRF1 ZCCHC4 SS18L2 NOMO3 INSIG2 C8orf58 RNF125 R3HDM1 DAPK3 CACTIN SLC35D2 TUBG2 LOC642236 SEPHS2 KLRC2
MTRES1 FBXO48 RNF13 MIR3917 TMED5 TCP10L3 RFX7 PAOX PRUNE1 TMEM198 CCDC144A SLC37A4 ACSM3 SCAMP1 CAPNS1 TOP2A CYCS MCU ZNRF3 APOBEC3B CTDSP2 HDAC5 TXNDC11 TTBK2 INCENP
JRKL PTCD2 C9orf85 PC JPT1 PLEKHG2 CDK5 GTPBP1 DCUN1D4 SRPRA HAGH MIR3652 SNRPD2 ATXN7L2 KDM4A BAMBI CCNJ POLD2 AGPAT5 ACTR3 SLC35E2B LINC03124 DCAF15 CES2 WWC2
HPS5 POLR2L PANK3 CDK2 ZNF627 ATF2 FBXO17 HSCB IL17B AHI1-DT FKBPL SPC24 CHKA UCKL1 SND1 PCGF5 TXNIP EPHB3 MIMT1 EXOC4 ORAI3 CNNM3 MRPL45 F12 RIMBP3B
SHPRH TIMM17B SLC35G5 ZNF395 NDUFB10 H2AC11 CREBRF TMEM140 ACTR1A UMPS FAM86B1 SLC35G6 C1orf220 LIN52 GRPEL1 SBDS COPG2 ZBTB41 TMEM94 VIL1 CD68 MTFR2 UBE2F-SCLY PEAK1 INVS
YWHAG GHDC IDH3A NXT1 KLHDC3 NARS2 DNAAF9 CATIP DACH2 LMBR1L ACTL6A ABAT PUM1 PPP6R1 NAA35 UXT SLC9A3-OT1 TBX3 NUDCD2 CYP1A1 DPH3 ALG11 GNRHR2 LLGL1 ARL13B
TNRC18 GID4 NGEF ABHD17B CNOT6 HSF2 MAZ HIVEP1 PTCD3 TAF4 INAFM1 SLC6A9 H2AC18 STMN1 RELL2 BIRC5 NCOA4 PSMC5 SCAF1 MAP1LC3B2 BTF3L4 TTC12 DPP7 SNAR-C1 ABLIM1
KLHL25 CPNE3 CNOT9 AP3S1 YJU2B SLC9B2 HMOX1 ZBTB7A SLCO2A1 SDSL TMEM198B PTGR2 FAM66A C17orf75 TMEM135 DNAJB12 PCYOX1L DOLK TREML1 RNF103 IKZF5 DPP4 LENG8 CEP20 SOWAHC
CENPA AIMP2 MTFR1L PTDSS1 TSR2 RPL23AP53 ROGDI RAB42 CCN2 RBFA GBE1 ID2 TNRC6B B4GALT1 SGO1 CSRP3 TMEM212 CYSRT1 NUP210L PHF5A ACOT1 MIR3180-2 MPLKIP MTOR CALM1
CRIPTO POLR2J2 DUSP10 EXOC1 QRSL1 RTL8C UBN1 VAMP2 SNAR-A1 PGLYRP2 IMMP1L KRTAP10-6 EAF2 ZCCHC14 MRPS31 S100A4 SH3GL1 TNFSF4 CEP95 EFEMP2 TNFRSF10B COMMD6 TMEM102 SRSF4 PPP2R5B
TIMM17A MNX1 ITSN1 MTRFR RGPD2 SPTBN4 H2BC3 CTNNB1 FAM66C SHLD2P3 ST13P4 CYB5B PSMC3 SEPTIN9 TMEM191B TM7SF2 FRAT2 CLK2 UBE2C FBXL13 FGF7P6 POLR1D HPR CPT2 DNAJC30
LONRF1 LGALS8 FNDC3B VOPP1 MRPS16 KLC4 ACOX3 UBR2 IER3 CSKMT PKLR SPAG4 RSL1D1 SNX11 DAAM1 GOLGA6L10 UBE2K SPDYE5 GFM2 MGST2 AOC4P HECTD3 SLC51B ERCC5 SRSF2
RSPH1 GYS1 ZNF823 FRA10AC1 CYP3A43 RRP7A LAPTM4B EPO JAK3 STT3B MIR22 MALSU1 EXTL1 ZNF174 PPFIA1 ZFYVE1 LY75 MACO1 FBXO11 VTI1B RNU12 GPBP1 MRPS23 PCYT2 ACTN3
ZDHHC11 TLE3 STK17A DHODH LSM14B TRNAU1AP PABPC1 OR4F16 HDAC3 FGA ANKRD20A4P NSUN5P2 TOMM40L MPC2 MORF4L1 PIM1 MRPL49 PNPLA3 RELA TIGD3 MTHFD1 NUP58 CCDC51 ZCCHC2 MYO1A
GPHRB COMMD4 NFKBIL1 CIDEC MRPS9 ATP1A1 COPE APOC3 HRG MYO7A TNFRSF19 EOLA1 SLC31A1 HPX DTWD1 UTP23 LOC256880 MCRIP2 AAA1 ITGB1BP1 HSD17B4 ADD1 SLC35B1 CWF19L1 LINC00313
SNORA24 CYBA PRPSAP2 PRR20C SOCS5 CRYZ PTPRH GPRC5C H2BC18 FAM161B NUAK2 RBP5 PPP1R9B KIZ MKNK2 CAPG NBPF9 STAT5B OBI1 LZTFL1 ZBTB7B NFYA CARM1 HSPA5 SLC25A35
SNX18 RNASE2CP RTF2 RPS3A NQO1 LOC644656 PAF1 C8A FABP5P3 MIR3180-4 KIAA2013 CENPQ STYX PTMS SERPINF2 DCDC2 MRPL37 ESS2 BHLHA15 NDUFAF3 C3 STOM SLC9D1 RNASEH2A C8orf33
CES1 NOL12 TACC2 SHOC2 CDK19 EGOT NCAPH2 IL27 FAM131A KLF9 HSD17B7P2 SLC25A33 ACTN1 PINX1 IGBP1 ANKRD37 LSM12 A2M GP2 SNAR-A9 USPL1 ACAA1 FANCF CCT6A APOBEC3D
AGRN CLTA KLLN MSL3 ABCB8 SEC31A SORL1 ABRAXAS1 SUPT20H TECR PWWP2A WDFY2 VAMP3 PLD6 SNRNP40 NUBP2 AMER1 AIFM2 ZNF384 MSTO1 ZNF430 SELENBP1 LOC439994 DARS1 ZNF165
NOLC1 ZFAND4 ZDHHC24 DHRS3 TMEM18 SNORA26 MZT2B OSGIN1 PNRC1 RPL36AL GINS1 PLEKHH2 AKIRIN1 FNIP1 SLC39A11 G6PC1 CYLD VCPIP1 B2M GTF3C2 GDI2 ALS2 BCL3 NARF MEIS1
ZDHHC4 MIR2392 CCNF EPG5 CYP27A1 PDCD10 ATG9A TMEM39B G6PD THAP9 STARD7 LENG9 LTV1 ZMYM5 MRE11 EFCAB11 RAB8A MIR3143 SEC16A RPL12 SLC25A44 SERPINF1 CNEP1R1 AVL9 AP2S1
SARAF DUSP3 PLEKHH3 MAP2K3 DLAT SLC2A1 LMNB1 CX3CL1 FRG1BP SAP130 SNORD17 ACP2 RPPH1 PKM NSUN5P1 POLR1G ANAPC15 NUF2 EXOSC2 VPS4B SLC7A5P1 CERS5 FUBP3 LDLRAD1 MT2A
SLC26A2 ZXDC RABL2B MLLT10 SLC7A11 NUP54 CALCOCO1 SDHAP1 ACY1 SKA2 RECQL5 TXLNA FYB2 TMEM14B HIC2 ZNF548 BCAM RAB5C ZNF737 MNT MKKS CPSF3 LRRC45 TMEM245 NONO
SLC25A19 ELP2 DHFR MXD3 CDK10 BOLA2 GOLGB1 BORCS7 AP3D1 UBALD2 VPS28 MRPL32 SPR ZNF90 KLKB1 LOC100287792 GGA2 GTF3C5 INO80D SEC23A RRBP1 HEXD RNF6 KLF10 MSH3
LOC100133315 SMA4 MIR145 RPS6KB2 ERG28 USP1 CGB2 NPEPPS ACSM2B VPS37C C8orf76 ABHD18 PRKCD HEATR5A JUN PWP2 INPP5K PPIAL4F YPEL2 SMN2 C21orf91 GRB7 NDUFA12 SF3B2 GPN3
LMTK1 RAP2A SNRPB S100PBP ELOVL6 PNKD RHOB NCK1 MDH1 UCP2 MED11 CTDNEP1 AKAP13 HACL2 WTAP SLC25A6 HYCC1 ASAH2 CCL15 ASF1B ACTR5 ACTR1B TRMT1 EEA1 TVP23B
TECPR1 GLYR1 H2AC21 PAN2 MYL6 RWDD4 GATA4 SLC25A10 LRP1 CYP8B1 ZNF672 FAABTP MBOAT7 RAB22A LMTK2 LRPPRC CLCN6 LOC100507217 RPS25 POLR1H GRK6 TBC1D3P1-DHX40P1 RRN3 ADSS2 KIFBP
PLAG1 KAZALD1 HAL WDR19 SYT7 SHB DHX33 PTTG2 CYP4F3 IFRD2 SLC35D1 CDCA3 FAM76B RAB11A DNAJB11 MFN1 FAT4 EBP DBF4B RALGPS2 TVP23C HIVEP2 LIMK2 RBM42 LOC642846
GOLGA6D OGA SNAR-A3 TGIF2 VIRMA ANKRD20A9P DHRS13 ZNF77 NME7 LAMB3 CITED2 GALE FXR2 NAT8 KLHL24 TNPO3 SCAND2P ING1 MTHFR C8orf82 MAML1 DNAJC16 GLCCI1 HS3ST3B1 BRIP1
RPL23AP82 MPV17L C8orf44 MLH1 MFN2 ZNF20 LOC440600 RNF138 CYBC1 RMC1 MIR1282 TAF11 ARG2 ERP44 CYTOR CENPW COA4 ELMO2 KIF12 USP5 LBR STAT2 ZNF600 CTNND1 WFIKKN1
TMEM168 ACOT8 HMGCS1 ROCK2 LOC100499194 NOXA1 PJVK DHX34 LONP2 DRG2 FANCM LILRA4 CASTOR2 SMIM10L2B LAMTOR2 SEMA3G MIXL1 ST3GAL3 BORCS7-ASMT CHP1 MIR1915HG WDR43 RPL23A PUS10 VASN
MNS1 ZNF710 RNFT2 LINC00115 SNORD42B LYL1 PNPO SIGMAR1 TM9SF2 COQ4 SPOUT1 MMACHC ANO6 MAPRE1 MXD1 VPS72 KCNAB2 RNPS1 ATF7 MFSD11 OTUD5 CIRBP-AS1 RTL10 SNORA78 ARMC1
LIAS ZKSCAN5 MCEE LPCAT3 RND1 RNF4 ERI1 LPAL2 DNAJC5 TTYH3 DRC12 MSH6 GCSH VPS26C AMN ARL16 RARS2 ADD3 GSTA5 NOC2L ACBD5 RHBG RALY CCNT2 SEPTIN2
RPL8 TYW3 DEPP1 ALDH7A1 MIR3622A FAM138F RNPEPL1 MIR30B CMC2 GPD1 PALM3 MRPS27 GUK1 AP1B1 MRPS30 L3HYPDH AK2 ZNF85 ACSL4 FLJ37201 OR1D5 CCDC90B F11R COL27A1 DPP3
ZNF616 HINT1 NDUFC2 ZNF850 NLRC4 TPT1 IFI6 FICD B3GNT2 EOLA2 DESI1 FKBP1B HRAS ESRRA SCP2 IL13RA1 ZC3H12A TRIM71 TMEM128 TRNP1 LTN1 TMCO6 LIX1L PPP4R1L ZNF273
P2RX7 MTCH1 C9orf72 CENPO ATF6B ZNF519 GSDMD RPL38 THUMPD1 WASHC2A PAIP2B SDF2L1 DDX41 MCCC1 MCM4 SYT5 RWDD1 TNFRSF1A MTERF2 FAM138A VRK3 GLYATL1 MOB3A PTPN1 CNP
ZNF525 TTC16 ERN1 SHMT1 RPS12 ARRB1 DDX11L2 CDRT15P3 ZNF678 RNF20 SNAR-A14 BSDC1 ZNF490 SNORD51 CMC1 HNRNPL PDE6D CACYBP HERC2P3 APOL4 ACAD11 NTAQ1 RAD51B SLAIN2 CDC20
MDC1 LOC100128361 HAUS7 OXLD1 DCP1B RANBP10 KLF5 SLC25A53 SNORD56B MPC1 HYKK TESK2 LOC645166 SLC39A6 ZNF503 ATP6V1G2 KATNB1 TNFRSF10D BCAS3 FYN SOWAHD FAM66E SKA1 GAS5 LRP2BP
CAMTA1 PARP1 ACOT13 ANKRD36 PRKDC RNF5P1 MUC20 FBXO33 TBL1Y MYH14 CTIF OPA3 NEK2 MMAB SAT2 SOD1 PPME1 ISG20 KANK4 TRAPPC11 ARMH3 SPCS2 CSRNP1 SSR3 HP
APOBEC3G SERPINA10 NFE2 QTGAL COXFA4 GNPNAT1 SNHG8 RABAC1 PTPN6 NUCKS1 LMAN2L HSP90AB1 DRC4 IFNGR1 NSMCE1 TRAF2 AXIN2 WASHC3 RERE CYC1 MCCC2 ACOX1 SRSF5 RPN2 SMYD5
ABHD8 POMT2 UBR5 RABL2A TIGD5 ZNF670-ZNF695 TNFSF9 TJP1 GNB1L LYAR MIR3175 HBP1 ZSWIM4 TBC1D3F LINC00240 CYP2D7 PLIN1 PCK2 LOC100289511 NPC1L1 RBM15 FOXN4 SHPK ARID3A BCL2L1
AIP KIF24 PLEKHA7 TRIM62 GLO1 EEF2KMT INTS9 DGAT1 CFAP20 MKI67 SLC26A6 ZNF740 MYDGF FBXO44 PPFIBP1 NDST2 KIF11 SMG7-AS1 EXOSC5 DACT3 NME1-NME2 LYZ SUCLA2 ERRFI1 PPIAL4E
SLBP SLC46A1 FBXO16 PPARD CLDND2 IREB2 TMEM208 WASH2P PPIAL4G VPS26B FUT6 AMPD2 C1orf210 ENO3 CTTNBP2NL PRXL2B STXBP5 TSPAN15 DEPDC4 PIGA SP2 TSPAN4 TOPORS CSTF1 TCIM

Gene set: SP1_HepG2_hg19_1
